Bethlem myopathy 1B
Rattus norvegicus, Rat Genome Database disease ontology annotations

A Bethlem myopathy that has material basis in heterozygous, compound heterozygous, or homozygous mutation in the COL6A2 gene on chromosome 21q22.

Identifier: DOID:0061199
Synonyms: BTHLM1B
Parent terms: is a Bethlem myopathy; is a autosomal dominant disease; is a autosomal recessive disease
Evidence codes: ISO sequence orthology

Genes annotated directly (1):
- Col6a2 (collagen type VI alpha 2 chain): ISO from OMIM; ISO from ClinVar PMID:11381124
